Organism: Homo sapiens
Source: Rat Genome Database disease ontology annotations
Evidence codes: IAGP association of genotype and phenotype; IEP expression pattern; ISO sequence orthology; ISS sequence or structural similarity

Genes annotated directly (29):
- ACTA1 (actin alpha 1, skeletal muscle): IEP PMID:28167124
- H19 (H19 imprinted maternally expressed transcript): IEP PMID:33403385 | treatment, ISO PMID:33403385
- TAGLN (transgelin): treatment, ISO PMID:33403385
- EFEMP2 (EGF-like fibulin extracellular matrix protein 2): IEP PMID:23518852
- NONO (non-POU domain containing octamer binding): IEP PMID:24720418
- EPHB1 (EPH receptor B1): IEP PMID:30787994
- MMP9 (matrix metallopeptidase 9): treatment, ISO PMID:33403385
- NOX1 (NADPH oxidase 1): ameliorates, ISO PMID:17502491
- IL33R (interleukin 33 receptor): IAGP from ClinVar PMID:34409081
- IL18RAP (interleukin 18 receptor accessory protein): IAGP from ClinVar PMID:34409081
- MIR143 (microRNA 143): IEP PMID:28167124; IEP PMID:30787994
- ACTA2 (actin alpha 2, smooth muscle): IAGP from ClinVar PMID:19409525; IAGP from ClinVar PMID:25741868 | ameliorates, ISO PMID:33403385
- MYLK (myosin light chain kinase): IAGP from ClinVar PMID:21055718
- MIR145 (microRNA 145): IEP PMID:28167124; IEP PMID:30787994 | severity, IEP PMID:30900421
- BEST3 (bestrophin 3): ISS from MouseDO
- SPP1 (secreted phosphoprotein 1): IEP PMID:28167124; IEP PMID:30787994
- MMP2 (matrix metallopeptidase 2): treatment, ISO PMID:33403385
- SMAD3 (SMAD family member 3): IAGP from ClinVar; IAGP from ClinVar PMID:20301312
- SLC9A2 (solute carrier family 9 member A2): IAGP from ClinVar PMID:34409081
- TGFBR2 (transforming growth factor beta receptor 2): IAGP from ClinVar PMID:17576681
- IL36R (interleukin 36 receptor): IAGP from ClinVar PMID:34409081
- SMAD2 (SMAD family member 2): IAGP from ClinVar PMID:25741868
- IL18R1 (interleukin 18 receptor 1): IAGP from ClinVar PMID:34409081
- SLC9A4 (solute carrier family 9 member A4): IAGP from ClinVar PMID:34409081
- MIR193B (microRNA 193b): treatment, ISO PMID:33403385
- FBN1 (fibrillin 1): IAGP from ClinVar; IAGP from ClinVar PMID:10533071; IAGP from ClinVar PMID:11524736; 9 more
- IL1R1 (interleukin 1 receptor type 1): IAGP from ClinVar PMID:34409081
- KIF6 (kinesin family member 6): IAGP PMID:28097184
- TGFBR1 (transforming growth factor beta receptor 1): IAGP from ClinVar

Disease: aortic dissection
An aortic disease that is characterized by tearing of the intimal layer of the aorta resulting in separation of the layers of the aortic wall.
Identifier: DOID:0080685
Synonyms: acute aortic dissection; acute aortic dissections; aortic dissections
Parent terms: is a aortic disease
